Compound: BAY-277
Species: Homo sapiens
Database: Probes & Drugs

Targets (9):
- TMEM97 (transmembrane protein 97): biochemical pActivity 6.07
- METAP2 (methionyl aminopeptidase 2): biochemical pActivity 8.23
- CHRM4 (cholinergic receptor muscarinic 4): biochemical pActivity 6.2
- CHRM1 (cholinergic receptor muscarinic 1): biochemical pActivity 5.78
- SLC6A3 (solute carrier family 6 member 3): biochemical pActivity 5.45
- CHRM2 (cholinergic receptor muscarinic 2): biochemical pActivity 6.17
- CHRM5 (cholinergic receptor muscarinic 5): biochemical pActivity 6.25
- CHRM3 (cholinergic receptor muscarinic 3): biochemical pActivity 5.66
- HRH3 (histamine receptor H3): biochemical pActivity 7.14
